Protosiphon botryoides: curated Gene Ontology annotations
Source: UniProt-GOA
Evidence codes: IDA direct assay

oxidoreductase activity, acting on paired donors, with incorporation or reduction of molecular oxygen (molecular function, GO:0016705)
- BKT (Beta-carotene 4-ketolase): enables, IDA PMID:22526507

carotenoid biosynthetic process (biological process, GO:0016117)
- BKT: involved in, IDA PMID:22526507
